Organism: Homo sapiens
Source: ChEA3 tissue library, other lower GI
Content: genes co-expressed with the factor in samples of this tissue

Co-expressed genes (300):
MYSM1 CBFB PAN3 PCMTD1 PURB IKZF5 ADAM10 FAM199X UBN2 LONRF1 GTF2A1 GOLT1B RANBP6 ZBTB1 KLHL2 TRAPPC6B DDX6 EXOC8 MOB1B ZFAND5 TP53INP1 POLI UHMK1 MTX3 TTC14
LARP4 C2CD5 RNF146 PPM1B SFPQ CLK1 TMEM123 SPCS3 FMR1 RP11-488L18.4 PTPN12 NUFIP2 DDX3X SYNCRIP EPS15 ERI1 YAP1 GOLGA8J TASOR ACTR2 CHORDC1 GTF2H2C_2 TBC1D15 CCDC117 LRRC70
IPO7 FBXO11 ZBTB6 OTUD4 ARPP19 TMED10 PPP1CB TAS2R20 ZNF107 MBTD1 ZBTB26 DCAF17 OGA MIS12 SRSF6 ZFP28 PCMTD2 CD46 IGIP RAD23B FAM76B VN1R83P LYSMD3 RP11-474D14.2 GPCPD1
SNX14 CTD-2623N2.3 FHIP2A NDFIP1 CERT1 CHIC1 ZNF770 CATSPERE STAM2 BMI1 CLDN12 CDC50A TIGD7 CTD-2331H12.5 NAA50 ZNF146 ORMDL1 HNRNPU FGFR1OP2 ZRANB2 CCNJ CGGBP1 SIRT1 ATP2C1 JMY
MANEA AP1G1 SOCS4 PPP2R5E BBS10 USP9YP21 CALM2P2 PCNP YWHAZ FCHO2 SLC33A1 WDR26 DPY19L2P1 GOLGA8N PAQR3 VPS26A RP3-468K18.6 PTBP3 AC069282.6 RC3H2 ZBTB33 CNOT6 PAPOLA ALG6 TDRD6
ZBTB10 PTPN11 PPTC7 UBA6 HP1BP3 RAB5A RP4-800G7.3 TRMT13 ZNF182 KTN1 IFT80 SYPL1 CARNMT1 MAP3K2 ADSS2 TMED8 B3GNT2 SLC66A3 TRAK2 ZC3H7A CLK4 PLEKHF2 SCOC ZDHHC17 SAR1A
UBA3 ZNF655 BNIP2 TRIM60P18 PIK3R1 ZXDB CH17-258A22.4 PRPS1P2 AACSP1 NAALAD2 AC008746.5 RB1 HNRNPH1 MFN1 ATAD1 TMEM263 ZNF41 NXT2 STXBP3 BCLAF1 ZNF326 SS18 YIPF6 TMED2 UBA5
MARCHF7 ZMPSTE24 FBXO28 CREBZF MAP4K5 CAPZA1 GXYLT1 USP14 ITCH CDC42 MOSPD2 INTS2 FNBP1L GABPA TMEM33 UBE2Q2 MTMR7 ZNF24 PRKAR1A MIER1 SLC25A36 ERGIC2 RP13-210D15.8 DDHD2 CNEP1R1
DCUN1D4 HNRNPA3 AL354822.1 ZNF443 MSL2 CBR4 TLCD4-RWDD3 IBTK WDR35 FOXD4L5 SLC25A40 EFCAB7 NT5C2 PTAR1 MFAP3 OR1H1P BROX QKI CEP44 KLHL9 TLK1 FAM8A1 RABGGTB MICU2 GNPTAB
HIPK3 RASA2 AC007000.10 TMEM181 ZNF117 SACM1L TCAIM BNIP3P17 TRAPPC13 HAUS6 RBAK RCOR3 USO1 RNF139 SNX16 MFAP3L WSB1 COPS2 TRIM33 SLC30A7 KATNBL1 ZNF816-ZNF321P LIG4 FAR1 RPRD1A
CCDC82 UBE2D3 YOD1 CAPZA2 EMC2 PHF10 FBXL3 TNKS2 ZBED8 MSANTD2 POT1 ZKSCAN1 ZNF572 GNAI1 MINDY3 TRIM23 GPR180 CMTM6 LYPLA1 SMC6 APPL1 IMPACT ZFYVE16 DCK AP1S2
GNPDA2 RP11-192M23.1 SRSF10 APPBP2 RP11-397J20.1 CYYR1 PIGA RPE CANX NCOA3 GMFB MAP4K3 ZNF25 CCNT2 CTC-493P15.2 SLC68A2P TRUB1 ZBTB11 TIA1 SLC35B3 HNRNPA2B1 RP11-797H7.1 C10orf88 DIMT1 PEX3

Transcription factor: ZNF217 (zinc finger protein 217)
